# abnormal golgi tendon organ morphology

Organism: Mus musculus
Source: Mouse Genome Informatics, Mammalian Phenotype annotations of single-gene genotypes

any structural anomaly of the sensory organ in muscle that is involved in regulating muscle tension

Genes whose perturbation gives this phenotype (1):
- Etv1 (ets variant 1): Etv1<tm1Tmj>/Etv1<tm1Tmj> PMID:11891988; Etv1<tm1Tmj>/Etv1<+> PMID:11891988; Etv1<tm2Tmj>/Etv1<tm2Tmj> PMID:11891988; 1 more

Further genes annotated to more specific terms (1):
Ntf3

Identifier: MP:0000999
Synonyms: abnormal neurotendinous organ morphology; abnormal neurotendinous spindle morphology
Parent terms: is a abnormal skeletal muscle mechanoreceptor morphology
Child terms with annotated genes: absent golgi tendon organ (2)
